# vestibular nucleus development

Organism: Rattus norvegicus
Source: Gene Ontology annotations
Aspect: biological process
Evidence codes: ISO sequence orthology

The process whose specific outcome is the progression of the vestibular nucleus over time, from its formation to the mature structure.

Genes annotated directly (3):
- Ascl1 (achaete-scute family bHLH transcription factor 1): acts upstream of or within, ISO
- Cacna1a (calcium voltage-gated channel subunit alpha1 A): acts upstream of or within, ISO
- Kcne1 (potassium voltage-gated channel subfamily E regulatory subunit 1): involved in, ISO

Identifier: GO:0021750
Parent terms: is a neural nucleus development; part of pons development; part of medulla oblongata development
